# ZBED4 (zinc finger BED-type containing 4)

Organism: Homo sapiens
Source: ChEA3 tissue library, heart
Content: genes co-expressed with the factor in samples of this tissue

Co-expressed genes (300):
XRN2, DDX31, RRP1B, HMGXB4, KIAA0753, CYFIP1, LPIN2, DDX52, RBM15B, RTL10, POGK, RAB8A, BAZ1B, SLC35B4, ZMYND8, NUP50, SMC3, NFYA, LDAH, RCOR1, CHD8, CTNND1, RNF216P1, USP42, PDCD11,
DCAF7, ZNF618, ARHGAP32, CCT2, SKP2, GEMIN4, SRPK1, USP22, TCF20, SNRNP200, ASH2L, RAN, SLC37A3, CHD1L, VPS33B, SGPL1, UMPS, MYO19, IGF2BP2, E2F3, GDI2, ACACA, DDX18, ZSCAN25, ARL6IP1,
IPO9, RCN2, MEX3C, CKAP5, TOPBP1, CDYL, FAM171A1, CSTF1, HNRNPUL1, TDG, SLBP, CCT5, JPT2, TAF1B, TTC17, SPRING1, DDX55, RHNO1, WDR43, NONO, XRCC5, PRPF40A, POLR2D, MED1, RPL15,
SUDS3, YARS2, CHEK1, ZNF473, SPDL1, DDX20, CCNJ, NPM1, ASXL1, GMPS, SLC25A13, TMEM39A, RPL6, ZNF740, RBM12, NUP188, ZNF207, TLCD3A, FARP1, GXYLT1, DHX8, SMARCA4, HNRNPF, MID1, NUDT5,
TIPIN, VANGL1, VHL, TTLL4, PWWP2A, EXOSC3, DLG5, RNF4, TPGS2, PRRC1, PPAT, ZWILCH, ZNF281, CDCA4, SIN3A, CAPRIN1, FADS1, ACTL6A, ZSCAN29, RFC5, ZNF516, S100PBP, TMEM183A, SET, DUSP12,
TCERG1, SRC, FBXO17, APAF1, SF3A3, SNX5, ISG20L2, RAE1, CSTF3, JADE3, MSH6, TP53BP2, CNOT9, KPNB1, ZKSCAN5, DBF4, HIC2, XXYLT1, NUP153, PRPF38A, FANCI, ZNF195, DNMT3A, COIL, PAICS,
POLR3D, ZBTB24, ARF3, TTI1, RAD54L2, MEX3A, TMEM97, BLMH, LSM14A, HNRNPR, CRKL, USP7, MTMR2, BRD8, PAPSS1, CBX1, PRR11, CCDC6, EML4, SERBP1, NETO2, HNRNPK, DCAF13, CCDC77, ADAT2,
CAD, NUP205, NIP7, TTC3, TLK2, ARL6IP6, PPIA, WASF3, CAMSAP1, DCLRE1B, TP53RK, NFRKB, SF3B2, CDK4, SNX24, TCF12, TP53BP1, HS2ST1, KDM1A, GINS2, PRKCI, CSE1L, FLVCR1, THG1L, RFWD3,
HEATR6, SRSF7, YEATS2, TSPYL3, AJUBA, YTHDF1, EZH2, SIMC1, SUV39H2, ZNF134, ALDH7A1, FBXO5, NUDT11, ZNF496, AGO1, SFXN1, PAQR8, IFT52, MASTL, ZIK1, GINS1, TRIP13, WIPF2, ZNF391, ZBTB34,
CELF1, ZNF318, SMARCAD1, CEP89, FBXO22, INCENP, PPP1R10, TRIM5, HNRNPC, PPIL4, OTUB2, MTF2, AGPAT4, ZNF334, APEX1, HJURP, HPS4, ZNF317, GSTCD, CDC23, PGBD1, CEP72, HMGN1, BUB3, NDC1,
UBTD2, BORA, ARHGAP19, TIMELESS, SETDB1, ZNF48, KIF4A, GCN1, NLN, RNF34, MCM6, ELOVL6, PPP4R1, GPC6, RBBP8, GID8, TENM3, RPGRIP1L, MED28, IST1, APTX, USP27X, IARS1, CSNK2A2, POLE,
ZC4H2, ESPL1, CRACD, OLA1, URB2, SDAD1, KIF24, YWHAZ, FANCD2, CDC6, RPL12, SRP72, TULP3, HDAC2, PARD6G, NAA35, ZNF324, EFTUD2, WAPL, NINL, XPO7, WWC2, NUP62, GTSE1, EEF1B2
